# translation initiation factor activity

Organism: Mus musculus
Source: Gene Ontology annotations
Aspect: molecular function
Evidence codes: IBA biological aspect of ancestor; IDA direct assay; IEA electronic annotation; ISO sequence orthology; ISS sequence or structural similarity; NAS non-traceable author statement

Functions in the initiation of ribosome-mediated translation of mRNA into a polypeptide.

Genes annotated directly (34):
- Eif1 (eukaryotic translation initiation factor 1): enables, IEA; IBA; ISO
- Eif2a (eukaryotic translation initiation factor 2A): enables, IEA; ISS; IBA; ISO
- Eif2b1 (eukaryotic translation initiation factor 2B, subunit alpha): contributes to, ISS; IBA; IEA; ISO | enables, ISO
- Eif2b2 (eukaryotic translation initiation factor 2B, subunit 2 beta): contributes to, ISS; IEA; ISO | enables, IBA
- Eif2b3 (eukaryotic translation initiation factor 2B, subunit 3): contributes to, IEA; ISO | enables, IBA
- Eif2b4 (eukaryotic translation initiation factor 2B, subunit 4 delta): contributes to, ISS; IEA; ISO | enables, IBA
- Eif2b5 (eukaryotic translation initiation factor 2B, subunit 5 epsilon): contributes to, ISS; IEA; ISO | enables, IBA
- Eif2d (eukaryotic translation initiation factor 2D): enables, IEA; ISS; IBA; ISO
- Eif2s1 (eukaryotic translation initiation factor 2, subunit 1 alpha): enables, IDA (part of translational initiation) PMID:14676213; IEA; ISS; IBA; 1 more
- Eif2s2 (eukaryotic translation initiation factor 2 subunit 2 beta): enables, IEA; ISS; IBA; ISO
- Eif2s3x (eukaryotic translation initiation factor 2, subunit 3, structural gene X-linked): enables, ISS; IBA; ISO
- Eif2s3y (eukaryotic translation initiation factor 2, subunit 3, structural gene Y-linked): enables, IBA; ISO
- Eif3a (eukaryotic translation initiation factor 3, subunit A): contributes to, IDA PMID:17581632; IBA; IEA; ISO | enables, IEA
- Eif3b (eukaryotic translation initiation factor 3, subunit B): contributes to, IDA PMID:17581632; IBA; ISO | enables, IEA; ISO
- Eif3c (eukaryotic translation initiation factor 3, subunit C): contributes to, ISO | enables, IDA PMID:17581632; IEA
- Eif3d (eukaryotic translation initiation factor 3, subunit D): contributes to, IDA PMID:17581632; IBA; IEA; ISO | enables, IEA
- Eif3e (eukaryotic translation initiation factor 3, subunit E): contributes to, IDA PMID:17581632; IBA; IEA; ISO | enables, IEA
- Eif3f (eukaryotic translation initiation factor 3, subunit F): contributes to, IDA PMID:17581632; IBA; IEA; ISO | enables, IEA
- Eif3g (eukaryotic translation initiation factor 3, subunit G): contributes to, IDA PMID:17581632; IEA; ISO | enables, IEA
- Eif3h (eukaryotic translation initiation factor 3, subunit H): contributes to, IDA PMID:17581632; IBA; IEA; ISO | enables, IEA
- Eif3i (eukaryotic translation initiation factor 3, subunit I): contributes to, IDA PMID:17581632; ISO | enables, IEA; ISO
- Eif3k (eukaryotic translation initiation factor 3, subunit K): contributes to, IDA PMID:17581632; IBA; IEA; ISO | enables, IEA
- Eif3l (eukaryotic translation initiation factor 3, subunit L): contributes to, IDA PMID:17581632; IBA; IEA; ISO | enables, IEA
- Eif3m (eukaryotic translation initiation factor 3, subunit M): contributes to, IBA; IEA; ISO | enables, IEA
- Eif4a1 (eukaryotic translation initiation factor 4A1): enables, IEA; ISO
- Eif4e (eukaryotic translation initiation factor 4E): enables, IDA PMID:16289705; IEA; IBA; ISO
- Eif4g1 (eukaryotic translation initiation factor 4, gamma 1): enables, IBA; ISO
- Eif4g2 (eukaryotic translation initiation factor 4, gamma 2): enables, IDA PMID:9030685; ISS; IBA; IEA; 1 more
- Eif4g3 (eukaryotic translation initiation factor 4 gamma, 3): enables, IDA (part of spermatid development; part of positive regulation of translation; occurs in spermatid; occurs in cytoplasm) PMID:35951695; IBA
- Eif5 (eukaryotic translation initiation factor 5): enables, IEA; IBA; ISO
- Eif5b (eukaryotic translation initiation factor 5B): enables, IBA; IEA; ISO
- Mcts1 (malignant T cell amplified sequence 1): enables, ISS; IBA; IEA; ISO
- Mcts2 (malignant T cell amplified sequence 2): enables, IBA
- Mtif2 (mitochondrial translational initiation factor 2): enables, IEA; IBA; ISO

Genes annotated directly: enables, IEA (7):
Denr, Eif1ad, Eif1ad3, Eif1ad7, Eif3j1, Eif3j2, Eif6

Genes annotated directly: enables, IEA; IBA (17):
Eif1a Eif1ad11 Eif1ad12 Eif1ad13 Eif1ad14 Eif1ad15 Eif1ad16 Eif1ad17 Eif1ad18 Eif1ad19 Eif1ad4 Eif1ax Eif1b Eif4e1b Eif4e2 Eif4e3 Mtif3

Complexes and other annotated entities (6):
- Eukaryotic translation initiation factor 2 complex, Eif2s3y variant: enables, NAS PMID:32883864
- Eukaryotic translation initiation factor 4F, EIF4A2 and EIF4G3 variant: enables, NAS PMID:19239892
- Eukaryotic translation initiation factor 4F, EIF4A1 and EIF4G3 variant: enables, NAS PMID:19239892
- Eukaryotic translation initiation factor 2 complex, Eif2s3x variant: enables, NAS PMID:32883864
- Eukaryotic translation initiation factor 4F, EIF4A2 and EIF4G1 variant: enables, NAS PMID:19239892
- Eukaryotic translation initiation factor 4F, EIF4A1 and EIF4G1 variant: enables, NAS PMID:19239892

Identifier: GO:0003743
Parent terms: is a translation factor activity
Child terms with annotated genes: cap-dependent translation initiation factor activity (1); IRES-mediated translation initiation factor activity (1)
